Gene set: Cardiac Failure_Myocardial tissue_GSE1988
Species: Homo sapiens
Database: Harmonizome dataset GEO Signatures of Differentially Expressed Genes for Diseases
Study: GSE1988
Link: http://www.ncbi.nlm.nih.gov/geo/query/acc.cgi?acc=GSE1988
Set type: disease perturbation
Association: gene-disease associations by differential expression of gene following disease perturbation
Measurement: gene expression by microarray

Increased expression (300):
STT3B DDX46 ARRB2 CSDE1 TMBIM1 OSMR SHCBP1 BASP1 SHROOM3 COX6A2 PPP6R2 PDC GMCL1 B3GALT4 BMP1 AFG2A PTPN11 IL1R1 UGCG SLC38A4 PCARE LCP2 TUT7 GOPC CFTR
ELOVL1 ZBTB7B DUSP2 IL5RA CNDP2 TPD52 LIMA1 TCERG1 FES IPO5 AP1G1 CDCP1 ASPRV1 CLTRN PLCZ1 SLC7A2 TMEM176A ADGRV1 KIFC1 SLC7A5 TMEM71 MYOZ2 CSF1R MTHFD2 DNAJC3
RPS6KA3 PLEKHA2 HNF4G PIP4K2A RTKN2 SLC39A6 XCR1 NPR3 RPS17 PTGER2 TLN1 ARPC5 PDGFRA MAEA ATMIN PARP16 GRIP1 BTG2 IFFO1 CCDC120 TRIM37 FAM110A SMAP1 PERP BAG4
TSPAN8 HAVCR2 IL7 UAP1L1 WNT7A ACVR1C TEX11 CYP4F8 UBE2H SBF2 VEGFD ZNF773 IRF9 AAAS ASS1 ZNF106 CHMP3 IQGAP2 SSRP1 SLC11A1 VSTM2A DMP1 ZCCHC9 ZWINT PA2G4
SEC24B MTOR GALNT2 BID NUDCD2 ENTPD1 CALHM5 EXOC1 KDM2B VAX1 ETF1 HEATR1 SEPTIN5 DEPDC7 FBXO16 FCGR2A CHGB GABRQ LOXL4 RAB7B CORO1A TMEM106A UBE2D3 EPB41L1 RAD51
FARP1 NEUROD1 AP3B2 HTR1B AGBL3 SPON2 SEPTIN8 SSTR2 ADGRA2 GRINA ABCC3 MPG MR1 CLBA1 TMC1 DGKG ITSN1 CORO2B CHODL RAB38 FKBP9 TNFRSF14 RALA SLIT3 FXYD5
SMC1B EFS AHNAK COL18A1 WDFY1 SERPINA3 TUBB3 UGT2B10 FOXG1 C1QL3 FLT4 EIF2AK2 RAMP3 GNA13 SIGMAR1 RPS5 DUSP22 STAB1 TMEM158 SKIL CD47 EHD4 NRAS KRT80 MYO9B
CA10 CSK PTPRG RAB31 MBNL3 TNFRSF13B METAP2 C1QTNF1 NT5DC3 SCN8A PDE6B CSGALNACT1 CXCR6 CNR1 SFXN3 ZC3H10 HOXA4 AASS SAR1A TANC1 OLFM1 CD27 TMEM183A SLC1A4 ANKRD61
SGIP1 CLDN23 UBE2K GIPC2 AGER CENPM CHTF18 LANCL2 RNF34 MYCBPAP MAP2K7 ZKSCAN5 P2RX5 TXNRD1 CYP11B1 OIT3 CHD1 ZBTB46 TRIM24 IMP4 MPDZ CD163 SOWAHA LUC7L MYO6
ASAH2 METTL6 UBXN2A NKAP SMS LCOR NMT1 H1-2 HPRT1 HOXB8 INO80C RHPN2 FCGR1A TRIM7 PCDHB8 PLA2G2E CNOT7 NOP16 INPP5B CLINT1 MLPH VEGFC GGNBP2 PTRH1 ZDHHC2
UBN1 ICAM1 HEYL AMOT HERC4 SLC25A24 CALN1 MIB1 TTC39B NFAM1 TJP2 PLEKHH1 VPS36 PAK1IP1 SEC23IP TAF7 TNNC2 MNS1 CDV3 TMEM176B GNG12 GALE SLC25A3 PLS1 DESI2
ASCL2 ANAPC1 TYK2 LETMD1 MRPL33 LRAT ITSN2 MMP1 TNF SYNE1 IDE PWP1 SPHK1 RPL8 STAR CLEC11A TCEA1 KIFAP3 RIOK3 EPM2A TULP4 DDX49 SCAF8 FABP9 ARSI

Decreased expression (300):
OTC, CDH4, DCBLD1, BET1L, PKDREJ, OR6A2, C5orf52, RNF32, RABL6, TMUB1, CUX2, SPIN4, MYO19, EFNB2, MYB, GANAB, RNF121, HACD2, GJB3, MDH1, NDUFA1, MED28, CDK12, HINT2, TRIB3,
EMC6, RNASEL, NDUFB9, VWA8, TOPORS, NDUFB8, RNF220, CACNB3, ATP5PB, NTM, PSMB3, SORL1, XCL1, NKX1-2, SIX4, MYO15A, CTR9, ERP44, HS1BP3, USP36, RPS15A, AKR1B1, FNDC4, FCRL1, GID4,
RCBTB2, APC2, PTS, CSNK1E, FADS2, KCNA1, IMP3, ROGDI, MAPK8IP1, RAC3, UBXN10, ZIK1, EFNA4, SLC6A15, NAB2, SEMA4F, ATP5MF, GSTM4, POF1B, MRPS14, OLFM3, ANKRD24, PIP, SNX22, MTX1,
TRAF6, PKD2L2, PAM16, TSPAN3, METTL21A, FANCA, RPS10, ZFTRAF1, UQCRHL, EXD2, DCAF4, RND2, TARBP2, MLLT1, PRND, PDHB, PARD6G, NARF, UQCRFS1, MACROD2, STK31, NCAPG2, PGLYRP2, SEL1L3, NADK,
SNX29, HRH2, NDUFS6, WDR33, PDCL2, AAGAB, PLCB4, TBL2, FMC1, COX15, CYP4B1, ITGB7, SNAI2, COQ8A, MRPS2, TMEM45B, REPIN1, SIVA1, ACP3, AP1S1, TRAPPC2, KIRREL1, RBFOX2, THOC7, TNFRSF21,
TP63, TNRC6B, PAPSS2, ATP6V0A2, VPS45, EMILIN3, COQ10A, VDR, QPRT, PLEKHA5, CRYBA4, ZBTB25, CBX1, SLC35E4, ARFIP2, RHBDD3, PLXNA1, TSPAN5, IL17RB, IFNGR2, HAUS4, URM1, COQ4, HSD17B4, FBLIM1,
CAMLG, METAP1D, RNF41, EXOSC4, CPOX, PPCDC, BMP2, IL6, ATP5MK, EFNB1, DAPK2, ATP5PF, ZNF212, LAMC3, AGK, MED29, SPRR3, NUDT16L1, VGLL4, NEK1, NDUFC2, TMPRSS4, PBX4, XYLT2, KHK,
GALM, GEMIN8, NAP1L3, SPAG4, LSM14A, DOLK, XRCC2, RBKS, LAMTOR2, TSHZ1, FOXK2, FOXD1, NRBP1, DNAJB8, CLASP2, TOM1L1, MYNN, COX7A1, HOXA1, NDUFA12, GUCA2B, TRIM46, APOA5, TRAPPC6A, ZNF717,
NDUFB6, SCAND1, ADRB1, EPN3, ATG16L1, NDUFB2, RDH5, PHOX2A, PEX14, IFT140, ACAT1, SHISA2, RGS7, CAP1, IFNB1, CENPV, WFDC1, KAT2A, MRPL11, NDUFV2, AUH, FOXM1, SOX12, PDCD1LG2, PECR,
PLEKHF2, SIDT1, CCDC159, SPATA19, RAB27B, PPP1R14B, NDUFB11, PSPN, SPRY2, SPO11, DVL1, TBC1D1, TGS1, FAM161A, G0S2, CDK2, UQCR11, SUCLG1, ESR2, CHEK1, CTRL, CTNNA2, OGG1, ADORA2A, PPP3R1,
NKX2-6, RPS21, CELSR2, TMPRSS3, MS4A1, NPY2R, RCVRN, ZDHHC1, GSC, FAM89A, SIT1, METRN, ACOT8, POU6F1, HDAC7, DNER, CDC26, CCT6B, FBXO43, PPARGC1A, VIPR2, TMEM82, CD300A, AQP7, RUNX3,
HEATR5B, TBC1D8, CFAP298, MSL3, CD276, ZFAND2B, THOC6, TNFRSF19, KRT77, MTHFD1, TM2D1, MED1, SAA1, NMB, SCNN1B, OPTC, EPHB2, POLR1C, IL12RB1, GRIN2C, RPL38, UBE2A, PDE7B, ZFP57, DTL
